Factor: nhr-12 (Nuclear hormone receptor family member nhr-12;Nuclear receptor)
Species: Caenorhabditis elegans
Database: GTRD 18.06
Method: at least one ChIP-seq meta-cluster of the factor in the promoter, -1000 to +100 bp from the transcription start site

Bound genes (173):
21ur-13616, 21ur-13952, acdh-7, agt-2, alg-5, atad-3, atx-2, B0495.9, C02F5.12, C04A11.t1, C04G6.12, C06A1.9, C14F11.14, C16A11.2, C16C10.4, C18A11.13, C30E1.9, C46F11.4, C47E8.4, cct-8, cdc-48.1, cdk-9, clec-53, cnk-1, cox-5A,
cox-5B, cpf-2, ctc-3, cyc-2.1, dad-1, dif-1, dnj-29, dvc-1, ears-2, ecps-1, eelo-2, egg-5, eif-3.C, ekl-4, F09E5.3, F14E5.7, F14E5.8, F16A11.7, F26E4.14, F26E4.16, F26F4.14, F32D8.13, F36A2.7, F36A2.9, F36H1.17,
F46F2.12, F54C9.12, F54C9.14, F54E7.10, F54E7.11, F56F3.10, F56F3.11, F57B10.17, fbxb-58, fbxc-36, fbxc-44, fdx-2, fld-1, gpap-1, his-3, his-4, his-67, his-68, hsp-60, hsp-90, hsr-9, hxk-2, idhg-1, ifet-1, iff-2,
ile-2, ima-1, ins-39, ints-4, K01G5.10, K05C4.2, K05C4.7, K11H12.12, K11H12.13, K11H12.8, K12H4.5, larp-1, lin-54, linc-82, M02F4.t1, M02F4.t2, mig-22, mir-354, mir-51, mlcd-1, mog-4, mtcu-2, mtss-1, ndua-2, nhl-2,
nhr-256, npp-8, nrde-2, nspc-17, ntl-11, pie-1, plin-1, plrg-1, puf-9, R148.3, rnf-121, rpl-12, rpl-15, rpl-18A, rpl-3, rpl-35, rpl-7A, rpr-1, rps-12, rps-15, rps-19, rps-20, rps-28, rps-3A, rsr-1,
scc-2, scpr-1, sec-61.B, sec-61.G, set-21, ska-3, sls-2.4, spe-48, spgt-1, sre-1, sri-5, T02E1.9, T06C12.16, T13C5.6, T25G12.15, T27A8.8, tag-340, tasp-1, trap-2, trap-3, tre-1, uba-5, uncp-18, W01A8.2, W05B2.8,
W06B11.7, W09C5.12, WBGene00014465, wip-1, wwp-1, Y17G9B.5, Y22D7AL.10, Y24D9A.10, Y24D9A.9, Y38F2AR.16, Y39E4B.6, Y41D4B.4, Y43F8B.2, Y55F3AR.2, Y65B4BR.10, Y87G2A.1, Y87G2A.18, Y87G2A.25, ZK563.8, ZK563.t1, ZK697.16, ZK994.7, ZK994.t2
